# HYDROFLUMETHIAZIDE

Organism: Homo sapiens
Source: Probes & Drugs

Targets (19):
- ALDH1A1 (aldehyde dehydrogenase 1 family member A1): biochemical pActivity 4.4
- ATP1A1 (ATPase Na+/K+ transporting subunit alpha 1): inducer
- CA1 (carbonic anhydrase 1): inhibitor; biochemical pActivity 5.55
- CA12 (carbonic anhydrase 12): inhibitor; biochemical pActivity 6.52
- CA13 (carbonic anhydrase 13): biochemical pActivity 4.81
- CA14 (carbonic anhydrase 14): biochemical pActivity 6.44
- CA2 (carbonic anhydrase 2): inhibitor; biochemical pActivity 6.36
- CA4 (carbonic anhydrase 4): inhibitor; biochemical pActivity 5.32
- CA5A (carbonic anhydrase 5A): biochemical pActivity 4.99
- CA5B (carbonic anhydrase 5B): biochemical pActivity 6.37
- CA6 (carbonic anhydrase 6): biochemical pActivity 5.08
- CA7 (carbonic anhydrase 7): inhibitor; biochemical pActivity 6.36
- CA9 (carbonic anhydrase 9): inhibitor; biochemical pActivity 6.39
- FFP: biochemical pActivity 4.1
- KCNMA1 (potassium calcium-activated channel subfamily M alpha 1): inducer
- KDM4E (lysine demethylase 4E): biochemical pActivity 4.6
- LMNA (lamin A/C): biochemical pActivity 6.0
- SLC12A1 (solute carrier family 12 member 1): inhibitor
- SLC12A3 (solute carrier family 12 member 3): inhibitor; drug target
